# P-element binding

Organism: Drosophila melanogaster
Source: Gene Ontology annotations
Aspect: molecular function
Evidence codes: IDA direct assay

Binding to a P-element, a class of Drosophila transposon responsible for hybrid dysgenesis.

Genes annotated directly (2):
- Xrp1 (Xrp1): enables, IDA PMID:27799520
- Irbp18 (Inverted repeat binding protein 18 kDa): enables, IDA PMID:27799520

Identifier: GO:0003693
Parent terms: is a sequence-specific double-stranded DNA binding
